Gene list: PMC10025542-DataSheet1.CSV--Driver Gene AND Suppressor Gene NOT DEG NOT Marker Gene NOT Unclassified Gene NR4A2
Species: Homo sapiens
Database: Enrichr library Rummagene transcription factors
Study: PMC10025542
Set type: gene sets mined from supplementary tables of open-access papers
Resource: https://rummagene.com/

Genes (12):
FADS2, G6PD, GOT1, HIF1A, PIK3CA, PRKAA2, SIRT1, SIRT3, SMPD1, TP53, USP11, VDAC2
